# HES2 (hes family bHLH transcription factor 2)

Organism: Homo sapiens
Source: ChEA3 tissue library, colon
Content: genes co-expressed with the factor in samples of this tissue

Co-expressed genes (300):
BDH1, EPHA10, WNK4, ACADS, TRPM4, HSD11B2, LLGL2, SPIRE2, SACK1E, ARHGAP44, TMEM44, NRARP, ANKRD9, MPST, AMN, CAMSAP3, RAPGEFL1, BICDL2, TLCD2, CC2D1A, MAPK13, EPN3, ITPKA, FCSK, LDHD,
ARHGEF16, GPT, GRAMD4, EPN1, CDC42EP5, MPND, TPRN, MARVELD3, STAP2, DOP1B, GIPC1, PAK4, CDC42BPG, ARHGEF10L, GALNT12, IMPA2, NR2F6, CEP170B, BAG1, ERBB2, ESRP2, SLC22A23, GLTP, TST, NADSYN1,
MMP15, CLDN3, CAPN5, CES3, PPP1R37, PLCD1, PXMP2, MGAT4B, GPRIN2, USP43, TPSG1, RAP1GAP, STARD10, PLEKHA6, PROM2, CLN3, SH2D3A, B4GALNT3, IHH, PPP1R13B, HOOK2, ST14, PADI2, DGKQ, NEURL1,
COQ4, KLK1, URAD, PEX26, ESRRA, VIPR1, RFLNA, PTK6, SLC66A2, TMEM54, ABR, ASAP3, SACK1F, CLCN2, BSPRY, FOXA3, TNK1, GNA11, CAPN9, ERN2, ATP2C2, CHST5, SHROOM1, CNNM4, PLCD3,
CPNE2, RAB26, GBA2, NOXA1, WNK2, WDR55, ARPIN, AIFM3, MINK1, TFCP2L1, CMBL, PPP1R1B, RAB40C, PLEKHJ1, TSPAN15, CRACR2B, ADCY6, HR, DISP2, CDX1, PRKCZ, GAK, DAPK2, ESPN, CANT1,
TJP3, ZNF440, VSIG2, TCEA3, GPR153, CKMT1A, BEST4, PLEKHH1, KLC4, TTC22, PLEKHG6, GFOD2, ZFYVE28, RDH13, NANS, PIGZ, MLXIP, LETM1, NEDD4L, SLC8B1, IGSF9, CDHR1, SLC39A5, SLC33A2, PFKL,
TRABD2A, NHSL3, MAVS, PGAP3, HACL2, ARSD, GRTP1, HDHD3, PLA2G4F, SPECC1, GRIN1, MAST2, CWH43, MCF2L, ACAD10, PRR15, OSBPL7, PHACTR4, ENPP7P11, ATP5F1D, REP15, ZNF768, AOC1, ABO, ELF3,
SEMA4G, CACFD1, BEST2, CBFA2T2, PLPP2, GGA1, TLE2, SPINT1, DAB2IP, MIR1199, IL17RE, LTBR, SCNN1A, DNM2, ST6GALNAC1, FXYD3, PGPEP1, PRR5L, EPHX2, TP53I3, RNF207, ALKBH7, IVD, CLDN7, MYORG,
CHP2, HOXA5, MAMDC4, EGFL8, CA7, MED18, RASSF7, SLC6A7, MIGA2, PRKAB1, SOWAHB, ENOSF1, CDK10, ACADVL, WSCD1, INPP5J, GSTZ1, CLSTN1, OVOL2, PHETA1, MROH7, SATB2, GPRC5C, CDC50B, MYO1D,
MAPKAPK5, LIPH, NEO1, ATG4D, D2HGDH, AKAP1, GATD1, KIF1C, NBL1, PPP1R14C, SLC44A4, ACOT11, LGALS4, TMEM236, INAVA, TMEM184A, PWWP2B, RASAL1, ENGASE, SLC22A5, PGAP4, SMAGP, MICAL3, COX4I1, COBL,
PCDH1, CAMK2N1, P2RX4, TMEM82, TMEM63B, ZDHHC23, LPIN3, QTRT1, SMPD3, MISP, CGN, FBXL8, VAV3, EYA2, DCAF11, MAPK3, RETSAT, SULT1A1, FZD5, CLMN, ECHDC2, BAIAP2L2, KLF4, CCHCR1, COMTD1,
CCDC24, EMC10, MTMR11, GTF2IRD2, LGALS9C, RUNDC1, ANKS3, LRRC31, NTPCR, ZNF219, HEMK1, SH3RF2, ENTREP2, KIFC2, CRAT, MVP, CARD10, EXD3, SLC9A2, CPT1A, PTPRF, INF2, LYPD8, PDE6A, RORC
